GO term: fructose 6-phosphate metabolic process
Species: Escherichia coli K-12
Database: Gene Ontology annotations
Description: The chemical reactions and pathways involving fructose 6-phosphate, also known as F6P. The D-enantiomer is an important intermediate in glycolysis, gluconeogenesis, and fructose metabolism.
Identifier: GO:0006002
Synonyms: fructose 6-phosphate metabolism
Parent terms: is a organophosphate metabolic process; is a carbohydrate derivative metabolic process
Aspect: biological process
Evidence codes: IBA biological aspect of ancestor; IEA electronic annotation

Genes annotated directly (1):
- pfkA (6-phosphofructokinase 1): involved in, IEA; IBA
